hypomyelinating leukodystrophy 7
Xenopus laevis, Alliance of Genome Resources disease annotations

A hypomyelinating leukodystrophy characterized by autosomal recessive inheritance of hildhood onset of progressive motor decline manifest as spasticity, ataxia, tremor, and cerebellar signs, as well as mild cognitive regression that has material basis in homozygous or compound heterozygous mutation in the POLR3A gene on chromosome 10q22.

Identifier: DOID:0060794
Synonyms: 4H leukodystrophy 1; 4H syndrome; ADDH; ataxia, delayed dentition, and hypomyelination; ataxia-delayed dentition-hypomyelination syndrome; odontoleukodystrophy; dentoleukoencephalopathy
Parent terms: is a autosomal recessive disease; is a hypomyelinating leukodystrophy; is a anodontia; is a hypogonadism; is a Ataxia
Evidence codes: IEA electronic annotation

Associated genes (1):
- polr3a.L (polymerase (RNA) III (DNA directed) polypeptide A, 155kDa L homeolog): implicated via orthology, IEA based on POLR3A (Hsa)
